# NADH dehydrogenase (ubiquinone) (non-electrogenic) activity

Organism: Saccharomyces cerevisiae S288C
Source: Gene Ontology annotations
Aspect: molecular function
Evidence codes: IDA direct assay; IEA electronic annotation; RCA reviewed computational analysis

Catalysis of the reaction: a ubiquinone + NADH + H+ = a ubiquinol + NAD+.

Genes annotated directly (3):
- NDE1 (NADH-ubiquinone reductase (H(+)-translocating) NDE1): enables, IEA
- NDE2 (NADH-ubiquinone reductase (H(+)-translocating) NDE2): enables, IEA
- NDI1 (NADH-ubiquinone reductase (H(+)-translocating) NDI1): enables, IDA PMID:3138118; IEA; RCA (part of aerobic electron transport chain; occurs in cytosol; has input ubiquinone-6; has input NADH(2-); has output ubiquinol-6)

Identifier: GO:0120555
Parent terms: is a NADH dehydrogenase (quinone) (non-electrogenic) activity
